Organism: Candida albicans SC5314
Source: Candida Genome Database phenotype annotations

Genes whose perturbation gives this phenotype (15):
- CAALFM_C503480CA (uncharacterized protein): null, homozygous diploid, classical genetics, mutant formed significantly smaller microcolonies than the wild type and complemented strains PMID:22438810
- CBK1 (serine/threonine protein kinase): null, homozygous diploid, classical genetics, RPMI medium at 30 deg PMID:36416414
- DIP2 (snoRNA-binding rRNA-processing protein): unspecified, heterozygous diploid, classical genetics, solid Spider medium, transposon insertion proximal to, but not within, the ORF PMID:12773383
- DNF2: null, homozygous diploid, classical genetics, solid spider medium, 7 d at 37¿C PMID:36214556
- FGR34 (Fgr34p): null, heterozygous diploid, classical genetics, solid Spider medium, heterozygous transposon insertion PMID:12773383
- FGR51 (Fgr51p): null, heterozygous diploid, classical genetics, solid Spider medium, heterozygous transposon insertion PMID:12773383
- GCN2 (serine/threonine-protein kinase): null, homozygous diploid, classical genetics PMID:22406769
- GCN4 (amino acid starvation-responsive transcription factor): null, homozygous diploid, classical genetics PMID:22406769
- NMD5 (Nmd5p): null, homozygous diploid, classical genetics PMID:40172223
- NUM11: null, homozygous diploid, classical genetics PMID:40531863
- PHM7 (Phm7p): null, homozygous diploid, classical genetics PMID:29866033
- RAD54 (DNA-dependent ATPase): null, homozygous diploid, classical genetics PMID:21951709
- RAP1 (DNA-binding transcription factor): null, homozygous diploid, classical genetics PMID:20008550
- RNR1 (ribonucleotide-diphosphate reductase subunit): unspecified, heterozygous diploid, classical genetics, solid Spider medium, ransposon insertion proximal to, but not within, the ORF PMID:12773383
- YTM1 (Ytm1p): null, heterozygous diploid, classical genetics, solid Spider medium, heterozygous transposon insertion PMID:12773383

Phenotype: colony size: decreased
The size of colonies of cells growing on a solid substrate.
